dystonia 16
Homo sapiens, GenCC gene-disease validity submissions

Identifier: MONDO:0012789

Genes (1):
- PRKRA (protein activator of interferon induced protein kinase EIF2AK2): strong (autosomal recessive, Genomics England PanelApp); strong (autosomal recessive, Labcorp Genetics (formerly Invitae)) PMID:8243799 PMID:18243799; moderate (autosomal recessive, Laboratory for Molecular Medicine); supportive (autosomal recessive, Orphanet) PMID:18243799; 1 more
